telomerase inhibitor activity
Rattus norvegicus, Gene Ontology annotations

Binds to and stops, prevents or reduces the activity of telomerase.

Identifier: GO:0010521
Parent terms: is a enzyme inhibitor activity
Aspect: molecular function
Evidence codes: IBA biological aspect of ancestor; IEA electronic annotation; ISO sequence orthology

Genes annotated directly (7):
- Acd (ACD, shelterin complex subunit and telomerase recruitment factor): enables, ISO
- Mcrs1 (microspherule protein 1): enables, ISO
- Pif1 (PIF1 5'-to-3' DNA helicase): enables, IEA
- Pinx1 (PIN2/TERF1 interacting, telomerase inhibitor 1): enables, IBA; ISO
- Pot1 (protection of telomeres 1): enables, IBA; ISO
- Pot1b (protection of telomeres 1B): enables, IBA
- Tnks (tankyrase): enables, ISO

Shown not to apply (1):
- Ercc4 (ERCC excision repair 4, endonuclease catalytic subunit): enables, ISO
